Disease: progressive familial intrahepatic cholestasis 2
Species: Caenorhabditis elegans
Database: Alliance of Genome Resources disease annotations
Description: A progressive familial intrahepatic cholestasis characterized by autosomal recessive inheritance that has material basis in mutation in the ABCB11 gene on chromosome 2q31.
Identifier: DOID:0070222
Synonyms: BSEP deficiency; PFIC2; progressive familial intrahepatic cholestasis type 2
Parent terms: is a autosomal recessive disease; is a progressive familial intrahepatic cholestasis
Evidence codes: IEA electronic annotation

Associated genes (9):
- pgp-9 (P-GlycoProtein related): implicated via orthology, IEA based on ABCB11 (Hsa), abcb11b (Dre); IEA based on ABCB11 (Hsa)
- pgp-14 (P-glycoprotein 14): implicated via orthology, IEA based on ABCB11 (Hsa); IEA based on ABCB11 (Hsa), abcb11b (Dre)
- pgp-3 (Multidrug resistance protein pgp-3): implicated via orthology, IEA based on ABCB11 (Hsa), abcb11b (Dre); IEA based on ABCB11 (Hsa)
- pgp-1 (Multidrug resistance protein pgp-1): implicated via orthology, IEA based on ABCB11 (Hsa); IEA based on ABCB11 (Hsa), abcb11b (Dre)
- pgp-8 (P-GlycoProtein related): implicated via orthology, IEA based on ABCB11 (Hsa), abcb11b (Dre); IEA based on ABCB11 (Hsa)
- pgp-7 (P-GlycoProtein related): implicated via orthology, IEA based on ABCB11 (Hsa), abcb11b (Dre); IEA based on ABCB11 (Hsa)
- pgp-12 (P-GlycoProtein related): implicated via orthology, IEA based on ABCB11 (Hsa); IEA based on ABCB11 (Hsa), abcb11b (Dre)
- pgp-4 (P-GlycoProtein related): implicated via orthology, IEA based on ABCB11 (Hsa), abcb11b (Dre); IEA based on ABCB11 (Hsa)
- pgp-6 (P-GlycoProtein related): implicated via orthology, IEA based on ABCB11 (Hsa), abcb11b (Dre); IEA based on ABCB11 (Hsa)
